rad23b
Homo sapiens, Harmonizome dataset GeneRIF Biological Term Annotations

RAD23 homolog B (S. cerevisiae). The protein encoded by this gene is one of two human homologs of Saccharomyces cerevisiae Rad23, a protein involved in the nucleotide excision repair (NER). This protein was found to be a component of the protein complex that specifically complements the NER defect of xeroderma pigmentosum group C (XP-c) cell extracts in vitro. This protein was also shown to interact with, and elevate the nucleotide excision activity of 3-methyladenine-DNA glycosylase (MPG), which suggested a role in DNA damage recognition in base excision repair. This protein contains an N-terminal ubiquitin-like domain, which was reported to interact with 26S proteasome, and thus this protein may be involved in the ubiquitin mediated proteolytic pathway in cells. Alternative splicing results in multiple transcript variants encoding distinct isoforms. [provided by RefSeq, Sep 2011] (NCBI Entrez Gene Database, 5887)

Set type: biological term
Association: gene-biological term associations from literature-supported statements describing functions of genes
Measurement: association by literature curation

Genes (6):
- MDM2 (MDM2 proto-oncogene)
- RAD23B (RAD23 nucleotide excision repair protein B)
- CCND2 (cyclin D2)
- HSPA5 (heat shock protein family A (Hsp70) member 5)
- CEP164 (centrosomal protein 164)
- ALDH2 (aldehyde dehydrogenase 2 family member)
